coenzyme A metabolic process
Homo sapiens, Harmonizome dataset GO Biological Process Annotations 2023

The chemical reactions and pathways involving coenzyme A, 3'-phosphoadenosine-(5')diphospho(4')pantatheine, an acyl carrier in many acylation and acyl-transfer reactions in which the intermediate is a thiol ester. (Gene Ontology, GO_0015936)

Link: http://amigo.geneontology.org/amigo/term/GO_0015936
Set type: biological process
Association: gene-biological process associations from curated gene annotations
Measurement: association by literature curation

Genes (16):
- ACAT1 (acetyl-CoA acetyltransferase 1)
- ACLY (ATP citrate lyase)
- ACOT7 (acyl-CoA thioesterase 7)
- COASY (Coenzyme A synthase)
- CROT (carnitine O-octanoyltransferase)
- DCAKD (dephospho-CoA kinase domain containing)
- NUDT19 (nudix hydrolase 19)
- NUDT7 (nudix hydrolase 7)
- NUDT8 (nudix hydrolase 8)
- PANK1 (pantothenate kinase 1)
- PANK2 (pantothenate kinase 2)
- PANK3 (pantothenate kinase 3)
- PANK4 (pantothenate kinase 4 (inactive))
- PPCDC (phosphopantothenoylcysteine decarboxylase)
- PPCS (phosphopantothenoylcysteine synthetase)
- SLC25A16 (solute carrier family 25 member 16)
